Disease: alveolar soft part sarcoma
Species: Drosophila melanogaster
Database: Alliance of Genome Resources disease annotations
Description: A soft tissue cancer that is a slow growing tumor of an unknown origin that effects children and effects young adults.
Identifier: DOID:4239
Synonyms: adult alveolar soft part sarcoma; ASPS; childhood alveolar soft part sarcoma; pediatric alveolar soft part sarcoma
Parent terms: is a sarcoma; is a skeletal muscle cancer; is a Muscle Tissue Neoplasms
Evidence codes: IEA electronic annotation

Associated genes (1):
- CG33722 (uncharacterized protein): implicated via orthology, IEA based on ASPSCR1 (Hsa)
